Organism: Homo sapiens
Source: DGIdb

Targets (6):
- ANPEP (alanyl aminopeptidase, membrane): NCI
- BDNF (brain derived neurotrophic factor): NCI
- MTHFR (methylenetetrahydrofolate reductase): NCI
- PIK3CA (phosphatidylinositol-4,5-bisphosphate 3-kinase catalytic subunit alpha): NCI
- PIK3CB (phosphatidylinositol-4,5-bisphosphate 3-kinase catalytic subunit beta): NCI
- PIK3CG (phosphatidylinositol-4,5-bisphosphate 3-kinase catalytic subunit gamma): NCI

Compound: ZINC SULFATE ANHYDROUS
